Organism: Saccharomyces cerevisiae S288C
Source: Gene Ontology annotations
Aspect: biological process
Evidence codes: IMP mutant phenotype

Genes annotated directly (1):
- DAL4: involved in, IMP PMID:3549700; IMP PMID:385448

GO term: allantoin transport
The directed movement of allantoin, (2,5-dioxo-4-imidazolidinyl)urea, into, out of or within a cell, or between cells, by means of some agent such as a transporter or pore.
Identifier: GO:0015720
Synonyms: allantoin transmembrane transport
Parent terms: is a nitrogen compound transport
